Organism: Homo sapiens
Source: DGIdb

Targets (12):
- GAPDH (glyceraldehyde-3-phosphate dehydrogenase): NCI
- CCND1 (cyclin D1): NCI
- HSPA4 (heat shock protein family A (Hsp70) member 4): NCI
- EDN1 (endothelin 1): NCI
- IFNA1 (interferon alpha 1): NCI
- IGFBP1 (insulin like growth factor binding protein 1): NCI
- SLC2A4 (solute carrier family 2 member 4): NCI
- PTH (parathyroid hormone): NCI
- DDIT3 (DNA damage inducible transcript 3): NCI
- PRL (prolactin): NCI
- APOA1 (apolipoprotein A1): NCI
- NOP2 (NOP2 nucleolar protein): NCI

Compound: PROTEIN SYNTHESIS INHIBITOR
